Organism: Caenorhabditis elegans
Source: Alliance of Genome Resources curated wild-type expression

Genes expressed here (11):
- elt-2 (Transcription factor elt-2): (Nematoda Life Stage, in situ reporter) PMID:9659934; (Nematoda Life Stage, RNA in situ) PMID:9659934; 1 more
- F22B7.9 (uncharacterized protein): (Nematoda Life Stage, in situ reporter) PMID:7581455
- F53H8.3 (Major facilitator superfamily (MFS) profile domain-containing protein): (Nematoda Life Stage, in situ reporter) PMID:11997343
- hlh-2 (Helix-loop-helix protein hlh-2): (Nematoda Life Stage, immunohistochemistry) PMID:9187144
- med-1 (GATA-type domain-containing protein): (Nematoda Life Stage, in situ reporter) PMID:11463373
- nhr-79 (Nuclear hormone receptor family member nhr-79;Nuclear receptor domain-containing protein): (Nematoda Life Stage, in situ reporter) PMID:11997343
- pha-4 (Defective pharyngeal development protein 4): (Nematoda Life Stage, RNA in situ) PMID:8812130; (Nematoda Life Stage, in situ reporter) PMID:18587405
- rsks-1 (Ribosomal protein S6 kinase beta): (Nematoda Life Stage, in situ reporter) PMID:11997343
- srh-2 (G protein-coupled receptor;Serpentine Receptor, class H): (Nematoda Life Stage, immunohistochemistry) PMID:7781887
- tlp-1 (Zinc finger protein tlp-1): (Nematoda Life Stage, in situ reporter) PMID:21854766
- unc-32 (V-type proton ATPase 116 kDa subunit a 1): (Nematoda Life Stage, in situ reporter) PMID:7581455

Structure: Eplp
embryonic cell
Identifier: WBbt:0006496
Parent terms: is a E lineage cell; is a embryonic cell
